Organism: Saccharomyces cerevisiae S288C
Source: Gene Ontology annotations
Aspect: molecular function
Evidence codes: IBA biological aspect of ancestor; IDA direct assay

Genes annotated directly (1):
- ZTA1 (NADPH:quinone reductase): enables, IDA PMID:17497241; IDA PMID:19007762; IBA

Genes annotated directly: enables, IBA (6):
HEK2 JSN1 PUF2 RRP42 RRP43 RRP45

GO term: mRNA 3'-UTR AU-rich region binding
Binding to a region containing frequent adenine and uridine bases within the 3' untranslated region of a mRNA molecule or in pre-mRNA intron. The ARE-binding element consensus is UUAUUUAUU. ARE-binding proteins control the stability and/or translation of mRNAs.
Identifier: GO:0035925
Synonyms: adenylate/uridylate-rich element binding; mRNA 3'-UTR adenylate/uridylate-rich element binding
Parent terms: is a mRNA 3'-UTR binding
